Organism: Homo sapiens
Source: DisGeNET, all sources
Class: Disease or Syndrome

Score below 0.1, mostly text-mined (114):
ESR1, ERBB2, TP53, CCND1, CEACAM5, FHIT, IGF1, MMP9, BRCA1, CEACAM3, CEACAM7, COMT, CYP1B1, GSTM1, IGFBP3, MMP1, MUC1, PRL, PSG2, VEGFA, NAT2, NR0B1, FASLG, AR, AZGP1,
BCL2A1, CA9, CALM1, CALM2, CALM3, KRIT1, CDKN1B, CTNNB1, CYP1A1, CYP11A1, CYP17A1, CYP19A1, DCN, ACE, EGFR, ERCC4, ESR2, EZH2, GFRA1, GLA, GSTM2, GSTP1, HGF, HNMT, HSD17B1,
IGF2, IL10, INSL3, CD82, KISS1, KRT19, LEPR, MDM2, MMP2, MT2A, MT-CO2, MTHFR, MT-ND5, MYC, NCAM1, ODC1, PCNA, PDCD1, PGR, PIP, POLB, PON1, PON2, PSEN2, PTGS2,
RAC1, RBP1, RPS6KA3, SHBG, SLC2A1, SNAI2, TFF1, TIMP1, TWIST1, EZR, XRCC1, CXCR4, ADAM12, FOSL1, SORBS2, ARTN, SLC4A7, SDC3, RASSF1, TOX3, DERL2, CRLS1, OTUD4, PPP6R3, NBPF1,
AKIP1, CAMKMT, LPCAT1, SCGB3A1, SLCO6A1, TAS2R64P, TAS2R18P, GSTK1, MIRLET7B, TAS2R6P, MIR379, MIR202, MICA, MTCO2P12

Disease: Breast Fibrocystic Disease
UMLS: C0016034
